Gene list: C syndrome
Species: Homo sapiens
Database: Enrichr library Rare Diseases AutoRIF Gene Lists
Set type: genes associated with a disease
Resource: https://amp.pharm.mssm.edu/geneshot/

Genes (111):
APC, CD4, DBP, REN, NF1, HP, ITCH, TRIO, PMS2, MARCO, PTH, SCN1A, BRCA2, KCNQ1, KIT, LMNA, CAD, BAD, CD34, FMR1, FAS, PTEN, CCL2, VHL, MECP2,
KRAS, TNF, RHO, BCL2, STAT3, VIP, MSC, ATM, APOA1, CBS, CHD7, IL10, FGFR2, MSH6, LPL, IL6, FGFR1, STK11, IL17C, INS, MYC, RET, BRCA1, IL18, TLE5,
POLE, MLH1, PTPN11, GPI, GAN, MTOR, APP, ANG, PCSK9, APOE, BAX, MPO, BDNF, CASP3, SHBG, MYO7A, CD14, CD68, HLA-B, SOX10, MSH2, KY, LDLR, FOXP3, SARS1,
FH, AMH, NLRP3, AKT1, TP53, COIL, ASL, PRKN, KCNH2, ACE, APOB, MEN1, CXCR4, BCR, SRI, EGFR, HLA-C, HBA1, SCN5A, FOS, ARC, TG, CD19, TLR4, BRAF,
SCD, EBP, SRC, PAX3, CRP, POMC, C2, CIC, FBN1, NAV1, C3
